structural constituent of myelin sheath
Macaca mulatta, Gene Ontology annotations

The action of a molecule that contributes to the structural integrity of the myelin sheath of a nerve.

Identifier: GO:0019911
Parent terms: is a structural molecule activity
Aspect: molecular function
Evidence codes: IBA biological aspect of ancestor; IEA electronic annotation

Genes annotated directly (6):
- PLP1 (proteolipid protein 1): enables, IBA
- MBP (myelin basic protein): enables, IEA
- NCMAP (non-compact myelin associated protein): enables, IBA; IEA
- GPM6B (glycoprotein M6B): enables, IBA
- MOBP (myelin associated oligodendrocyte basic protein): enables, IEA
- MAL (mal, T cell differentiation protein): enables, IEA; IBA
